Connecting tubular cell, Epithelium
Mus musculus, CellMarker 2.0

Papers: Renal-Tubule Epithelial Cell Nomenclature for Single-Cell RNA-Sequencing Studies. Journal of the American Society of Nephrology : JASN 2019 (PMID 31253652)
Tissue: Epithelium
Condition: normal

Marker genes (3):
- Calb1 (calbindin 1): review (PMID 31253652)
- Scnn1g (sodium channel, nonvoltage-gated 1 gamma): review (PMID 31253652)
- Aqp2 (aquaporin 2): review (PMID 31253652)
